# inorganic diphosphate phosphatase activity

Organism: Saccharomyces cerevisiae S288C
Source: Gene Ontology annotations
Aspect: molecular function
Evidence codes: IBA biological aspect of ancestor; IDA direct assay; IEA electronic annotation; IMP mutant phenotype

Catalysis of the reaction: diphosphate + H2O = H+ + 2 phosphate.

Genes annotated directly (2):
- IPP1 (inorganic diphosphatase IPP1): enables, IDA PMID:8224193; IEA; IBA
- PPA2 (inorganic diphosphatase PPA2): enables, IMP PMID:1648084; IEA; IBA

Identifier: GO:0004427
Synonyms: inorganic diphosphatase activity
Parent terms: is a pyrophosphatase activity
